1-(2,6-Dichlorobenzylideneamino)guanidine
Homo sapiens, DSigDB

Evidence: text mining of abstracts

Genes named with it (1):
- ALB (albumin): PMID 20808674, 20584736, 23245677, 22466994, 20186457, 23469230
